Organism: Homo sapiens
Source: Enrichr library Orphanet Augmented 2021
Set type: genes associated with a disease
Resource: http://www.orphadata.org/

Genes (100):
UGT2B10, CFHR2, SERPINA7, SERPINA4, FCN2, ACOT12, ABCG8, GYS2, CYP4A11, FGA, APOH, ALB, SLC22A7, CYP7A1, F11, AKR1D1, FGL1, C9, GBP7, CRP, AMBP, SLC22A10, SLC17A3, UGT1A4, LBP,
PON1, GC, SAA4, SMUG1P1, HAO2, C8B, C3P1, FGB, SLC2A2, HRG, F9, PLG, SULT2A1, LPA, PLGLA, AKR1C4, CYP8B1, APCS, PRODH2, RTP3, APOC4, CYP2C19, SLC17A1, FGG, DPYS,
MBL2, HABP2, SLC25A47, PLA2G12B, SERPINA11, OTC, F2, CFHR4, ABCG5, AHSG, ANGPTL3, KNG1, INHBC, CYP3A4, APOA5, SLC17A2, OR10J6P, AFM, APOF, ACNATP, GDF2, BHMT, UGT2B4, APOC3, UROC1,
CCND2P1, TAT, SERPINC1, UGT2B27P, HAO1, CFHR3, ITIH1, BAAT, UGT1A9, C8A, HPX, MTND4P20, F13B, CPB2, AGXT2, TRMT112P4, SLCO1B1, CFHR1, CPN1, G6PC1, AGXT, ADH1A, FYTTD1P1, CFHR5, FETUB

Gene set: C3 glomerulonephritis ORPHA:329931
